# Rps6ka4

Organism: Mus musculus
Source: miEAA, miRTarBase mature

microRNAs (2):
- mmu-miR-3071-5p
- mmu-miR-760-5p
